Organism: Homo sapiens
Source: miEAA, GO Annotations indirect mature

microRNAs (52):
hsa-miR-1-3p, hsa-miR-106a-5p, hsa-miR-124-3p, hsa-miR-125a-5p, hsa-miR-1293, hsa-miR-1301-3p, hsa-miR-1321, hsa-miR-149-3p, hsa-miR-151a-5p, hsa-miR-151b, hsa-miR-16-5p, hsa-miR-17-5p, hsa-miR-183-5p, hsa-miR-1914-3p, hsa-miR-19b-3p, hsa-miR-2278, hsa-miR-2467-3p, hsa-miR-30a-5p, hsa-miR-3141, hsa-miR-324-3p, hsa-miR-331-3p, hsa-miR-335-5p, hsa-miR-361-5p, hsa-miR-4326, hsa-miR-4468,
hsa-miR-4483, hsa-miR-4510, hsa-miR-4651, hsa-miR-4712-3p, hsa-miR-4728-5p, hsa-miR-4739, hsa-miR-4756-5p, hsa-miR-4779, hsa-miR-503-5p, hsa-miR-5194, hsa-miR-552-5p, hsa-miR-608, hsa-miR-6127, hsa-miR-6129, hsa-miR-6130, hsa-miR-6133, hsa-miR-615-3p, hsa-miR-6738-5p, hsa-miR-6782-5p, hsa-miR-6785-5p, hsa-miR-6873-5p, hsa-miR-6883-5p, hsa-miR-891a-3p, hsa-miR-92a-3p, hsa-miR-92b-3p,
hsa-miR-92b-5p, hsa-miR-99a-5p

microRNA set: histone succinylation (GO:0106077)
